GO term: clathrin-dependent endocytosis of virus by host cell
Species: Xenopus tropicalis
Database: Gene Ontology annotations
Description: Any clathrin-mediated endocytosis that is involved in the uptake of a virus into a host cell. Begins by invagination of a specific region of the host cell plasma membrane around the bound virus to form a clathrin-coated pit, which then pinches off to form a clathrin-coated endocytic vesicle containing the virus.
Identifier: GO:0075512
Synonyms: clathrin-mediated endocytosis of virus by host cell; viral penetration via clathrin-mediated endocytosis
Parent terms: is a receptor-mediated endocytosis of virus by host cell; is a clathrin-dependent endocytosis
Aspect: biological process
Evidence codes: IBA biological aspect of ancestor

Genes annotated directly (1):
- siglec1 (sialic acid binding Ig like lectin 1): involved in, IBA
